Organism: Homo sapiens
Source: Harmonizome dataset GO Biological Process Annotations 2015
Set type: biological process

Genes (96):
SMAD3, TMEM132D, KNL1, TSKS, IFNG, SPOCD1, PPP1R42, RBM26, BAG4, FARP1, CCDC8, CHP2, CNST, PPP1R17, PPP4R4, ELFN2, GPLD1, FKBP1A, ZCCHC9, PKMYT1, NPNT, PCDH11X, SEMA4D, PPP6R1, AKAP6,
JAK2, CD300A, RIMBP2, PPP6R3, ELFN1, HTT, NCKAP1L, ITGA2, VRK3, TNF, BMP2, RIPK3, MAGI2, TMEM225, MASTL, TIPRL, PPP1R36, PPP1R35, SPRED1, SFI1, PPP1R12A, ARFGEF3, CAMSAP3, GPATCH2, PPP1R15A,
CMYA5, URI1, PTPA, NIFK, WDR81, MPHOSPH10, HPN, DRD2, ELL, CSRNP2, FKBP15, PPARGC1B, TGFB2, SH2D4A, PPP1R37, CRY2, MARF1, CSRNP3, ITGA1, TSC1, MYO1D, CD2BP2, WNK1, HSP90B1, CHP1,
PLEK, MEF2C, NUAK1, DLG3, GRXCR1, SLC7A14, LMTK3, SH3RF2, ZFYVE1, PDGFRB, PPP1R27, AGTR2, PPP1R2, OAZ3, SYTL2, DLG2, RRP1B, PCIF1, FKBP1B, PPP1R26, UBN1

Set: regulation of phosphatase activity
Any process that modulates the rate or frequency of phosphatase activity. Phosphatases catalyze the hydrolysis of phosphoric monoesters, releasing inorganic phosphate. (Gene Ontology, GO_0010921)
Link: http://amigo.geneontology.org/amigo/term/GO:0010921
